# mitochondrial morphology: abnormal (hydrogen peroxide)

Organism: Candida albicans SC5314
Source: Candida Genome Database phenotype annotations

Genes whose perturbation gives this phenotype (1):
- MCP1: null, homozygous diploid, classical genetics, abnormal morphology and reduced ATP production under oxidative stress PMID:41606468

Parent terms: is a mitochondrial morphology: abnormal
